GO term: Wnt receptor catabolic process
Species: Canis lupus familiaris
Database: Gene Ontology annotations
Description: The chemical reactions and pathways resulting in the breakdown of a Wnt receptor. Internalized Wnt receptors can be recycled to the plasma membrane or sorted to lysosomes for protein degradation.
Identifier: GO:0038018
Synonyms: negative regulation of Wnt receptor signaling pathway by Wnt receptor degradation; Wnt receptor breakdown; Wnt receptor catabolism
Parent terms: is a receptor catabolic process; part of negative regulation of Wnt signaling pathway
Aspect: biological process
Evidence codes: IBA biological aspect of ancestor; IEA electronic annotation

Genes annotated directly (2):
- RNF43 (ring finger protein 43): involved in, IBA; IEA
- ZNRF3 (zinc and ring finger 3): involved in, IBA; IEA
